Transcription factor: Nrf1 (nuclear respiratory factor 1) (part 3 of 3)
Species: Mus musculus
Database: TFLink, small- and large-scale evidence

Targets, continued:
Pum2 Pum3 Pura Purb Purg Pus10 Pus3 Pus7 Pus7l Pusl1 Pvalb Pvr Pwp1 Pwp2 Pwwp2a Pwwp3a Pwwp3b Pxdc1 Pxdn Pxk Pxmp2 Pxmp4 Pxylp1 Pycr1 Pycr2
Pycr3 Pygb Pygl Pygo1 Pygo2 Pym1 Pyroxd1 Pyurf Pyy Qars1 Qdpr Qki Qpctl Qprt Qrfprl Qrich1 Qrich2 Qrsl1 Qser1 Qsox1 Qsox2 Qtgal Qtman Qtrt1 Qtrt2
R3hcc1 R3hcc1l R3hdm1 R3hdm2 R3hdm4 Rab10 Rab11a Rab11fip1 Rab11fip2 Rab11fip3 Rab11fip4 Rab11fip5 Rab12 Rab13 Rab14 Rab18 Rab1a Rab1b Rab21 Rab23 Rab26 Rab27a Rab28 Rab2a Rab2b
Rab30 Rab32 Rab33a Rab33b Rab34 Rab35 Rab36 Rab38 Rab39a Rab39b Rab3a Rab3c Rab3d Rab3gap1 Rab3gap2 Rab3ip Rab40c Rab43 Rab4a Rab5a Rab5b Rab5c Rab5if Rab6a Rab6b
Rab7 Rab8a Rab8b Rab9 Rab9b Rabac1 Rabep1 Rabep2 Rabepk Rabgap1 Rabgap1l Rabgef1 Rabggta Rabggtb Rabif Rabl2 Rabl3 Rabl6 Rac1 Rac2 Rac3 Racgap1 Rad1 Rad17 Rad18
Rad21 Rad23a Rad23b Rad50 Rad51 Rad51ap1 Rad51b Rad51c Rad51d Rad52 Rad54b Rad54l Rad9a Rad9b Radil Radx Rae1 Raet1d Raet1e Raf1 Rai1 Ralbp1 Ralgapa1 Ralgapa2 Ralgapb
Ralgds Ralgps1 Ralgps2 Ramac Ramacl Ramp1 Ramp2 Ran Ranbp1 Ranbp10 Ranbp17 Ranbp2 Ranbp3 Ranbp3l Ranbp6 Ranbp9 Rangap1 Rangrf Rap1a Rap1b Rap1gap Rap1gap2 Rap1gds1 Rap2a Rap2c
Rapgef1 Rapgef2 Rapgef3 Rapgef4 Rapgef6 Rapgefl1 Raph1 Rara Rarg Rars1 Rars2 Rasa1 Rasa2 Rasa4 Rasal1 Rasal2 Rasal3 Rasd1 Rasd2 Rasef Rasgef1b Rasgef1c Rasgrf1 Rasgrf2 Rasgrp2
Rasgrp3 Rasl10b Rasl11a Rasl11b Rasl2-9 Rassf1 Rassf10 Rassf3 Rassf4 Rassf5 Rassf6 Rassf7 Rassf8 Raver2 Rb1 Rb1cc1 Rbak Rbbp4 Rbbp5 Rbbp6 Rbbp7 Rbbp8 Rbbp9 Rbck1 Rbfa
Rbfox2 Rbfox3 Rbis Rbks Rbl2 Rbm10 Rbm11 Rbm12 Rbm12b1 Rbm12b2 Rbm14 Rbm15 Rbm15b Rbm17 Rbm18 Rbm19 Rbm20 Rbm22 Rbm24 Rbm25 Rbm26 Rbm27 Rbm3 Rbm33 Rbm34
Rbm38 Rbm39 Rbm4 Rbm42 Rbm43 Rbm44 Rbm45 Rbm47 Rbm48 Rbm4b Rbm5 Rbm6 Rbm7 Rbm8a Rbms2 Rbmx Rbmx2 Rbmxl1 Rbp7 Rbpj Rbpms Rbsn Rbx1 Rc3h1 Rc3h2
Rcan1 Rcan2 Rcan3 Rcbtb1 Rcbtb2 Rcc1 Rcc1l Rcc2 Rccd1 Rce1 Rchy1 Rcl1 Rcn2 Rcn3 Rcor1 Rcor2 Rcor3 Rdh10 Rdh11 Rdh12 Rdh13 Rdh14 Rdh5 Rdm1 Recql
Recql4 Recql5 Reep2 Reep3 Reep4 Reep6 Rela Relb Relch Rell1 Rell2 Reln Relt Rem1 Rem2 Repin1 Reps1 Reps2 Rer1 Rere Rerg Resf1 Rest Retreg2 Retreg3
Retsat Rev1 Rev3l Rex1bd Rexo1 Rexo2 Rexo4 Rexo5 Rfc1 Rfc2 Rfc3 Rfc5 Rfesd Rfk Rflnb Rfng Rft1 Rftn1 Rfwd3 Rfx1 Rfx2 Rfx3 Rfx5 Rfx6 Rfx7
Rfxank Rfxap Rgcc Rgl1 Rgl2 Rgma Rgmb Rgp1 Rgs10 Rgs16 Rgs17 Rgs19 Rgs2 Rgs20 Rgs3 Rgs4 Rgs6 Rgs7 Rgs8 Rgs9 Rgs9bp Rhbdd1 Rhbdd2 Rhbdd3 Rhbdf1
Rhbdf2 Rhbdl1 Rhcg Rhd Rheb Rhebl1 Rhoa Rhob Rhobtb1 Rhobtb2 Rhod Rhof Rhoh Rhoj Rhot1 Rhot2 Rhou Rhov Rhox10 Rhox13 Rhpn1 Ribc1 Ribc2 Ric1 Ric3
Ric8a Ric8b Rictor Rida Rif1 Rigi Riiad1 Rilp Rilpl1 Rimbp2 Rimkla Rimklb Rims2 Rin1 Ring1 Rinl Rint1 Riok2 Riok3 Riox1 Riox2 Ripk1 Ripk2 Ripk4 Ripor2
Ripor3 Ripply2 Ripply3 Rit1 Rita1 Rlf Rlim Rln3 Rmc1 Rmdn1 Rmdn3 Rmi1 Rmi2 Rmnd1 Rmnd5a Rmnd5b Rnase4 Rnaseh1 Rnaseh2a Rnaseh2b Rnaseh2c Rnasek Rnaset2a Rnaset2b Rnd1
Rnd2 Rnf10 Rnf11 Rnf111 Rnf113a2 Rnf114 Rnf115 Rnf121 Rnf122 Rnf123 Rnf126 Rnf13 Rnf130 Rnf135 Rnf138 Rnf139 Rnf14 Rnf141 Rnf144a Rnf144b Rnf145 Rnf146 Rnf149 Rnf157 Rnf166
Rnf167 Rnf168 Rnf169 Rnf170 Rnf181 Rnf185 Rnf187 Rnf19a Rnf19b Rnf2 Rnf20 Rnf207 Rnf212 Rnf213 Rnf214 Rnf216 Rnf217 Rnf220 Rnf227 Rnf24 Rnf25 Rnf26 Rnf31 Rnf32 Rnf34
Rnf38 Rnf39 Rnf4 Rnf40 Rnf41 Rnf43 Rnf44 Rnf5 Rnf6 Rnf7 Rnf7l Rnf8 Rnft1 Rnft2 Rngtt Rnh1 Rnpc3 Rnpepl1 Rnps1 Ro60 Robo1 Robo2 Robo3 Rock1 Rock2
Rogdi Rom1 Romo1 Ropn1l Rora Rp9 Rpa1 Rpa3 Rpain Rpap1 Rpap2 Rpap3 Rpe Rpf1 Rpf2 Rpgr Rpgrip1l Rpia Rpl10 Rpl10a Rpl10l Rpl11 Rpl12 Rpl13 Rpl13a
Rpl14 Rpl15 Rpl18 Rpl18a Rpl19 Rpl21 Rpl22 Rpl22l1 Rpl23 Rpl23a Rpl24 Rpl26 Rpl27 Rpl27a Rpl28 Rpl29 Rpl3 Rpl30 Rpl31 Rpl32 Rpl34 Rpl35 Rpl35a Rpl36 Rpl36a
Rpl37 Rpl37a Rpl38 Rpl39 Rpl39l Rpl4 Rpl41 Rpl5 Rpl6 Rpl7 Rpl7a Rpl7l1 Rpl8 Rpl9 Rplp0 Rplp1 Rplp2 Rpn1 Rpn2 Rpp21 Rpp25l Rpp30 Rpp38 Rpp40 Rprd1b
Rprd2 Rprm Rprml Rps10 Rps11 Rps12 Rps13 Rps14 Rps15 Rps16 Rps17 Rps19 Rps19bp1 Rps2 Rps20 Rps21 Rps23 Rps23rg1 Rps24 Rps25 Rps26 Rps27 Rps27a Rps27l Rps28
Rps29 Rps3 Rps3a1 Rps4x Rps5 Rps6 Rps6ka1 Rps6ka2 Rps6ka3 Rps6ka4 Rps6ka5 Rps6ka6 Rps6kb1 Rps6kb2 Rps8 Rps9 Rpsa Rptor Rpusd1 Rpusd3 Rpusd4 Rraga Rragc Rras2 Rrbp1
Rreb1 Rrm1 Rrm2 Rrm2b Rrn3 Rrp1 Rrp15 Rrp1b Rrp36 Rrp7a Rrp8 Rrp9 Rrs1 Rsad1 Rsbn1 Rsbn1l Rsl1d1 Rsl24d1 Rsph14 Rsph3b Rsph6a Rspo2 Rspo3 Rspo4 Rspry1
Rsrc1 Rsrc2 Rsrp1 Rsu1 Rtbdn Rtca Rtcb Rtf1 Rtf2 Rtkn Rtkn2 Rtl5 Rtl6 Rtl8b Rtl8c Rtn1 Rtn2 Rtn3 Rtn4 Rtn4ip1 Rtn4r Rtn4rl2 Rtraf Rttn Rubcn
Rufy1 Rufy2 Rufy3 Rundc1 Rundc3a Rundc3b Runx1t1 Runx2 Rusc1 Rusc2 Rusf1 Ruvbl1 Ruvbl2 Rwdd1 Rwdd2a Rwdd2b Rwdd3 Rwdd4a Rxfp2 Rxfp4 Rxra Rxrb Rxrg Rxylt1 Rybp
Ryk Ryr1 Ryr2 Ryr3 S100a2 S100pbp S1pr2 S1pr5 Sac3d1 Sack1b Sack1d Sack1e Sack1g Sack1h Sacm1l Sacs Sae1 Safb Safb2 Sall3 Sall4 Samd1 Samd10 Samd12 Samd13
Samd14 Samd15 Samd4 Samd5 Samd8 Samhd1 Samm50 Samtor Sanbr Sap25 Sap30 Sap30bp Sap30l Sar1a Sar1b Saraf Sarm1 Sarnp Sars1 Sars2 Sart1 Sart3 Sash1 Sass6 Sat1
Satb1 Satb2 Sav1 Saxo2 Saxo6 Saysd1 Sbds Sbf1 Sbf2 Sbk1 Sbk2 Sbno1 Sbno2 Sc5d Scaf1 Scaf11 Scaf4 Scaf8 Scai Scamp1 Scamp2 Scamp3 Scamp4 Scamp5 Scand1
Scap Scara3 Scarb1 Scarb2 Sccpdh Scd4 Scfd1 Scfd2 Scg2 Scg3 Scg5 Schip1 Sclt1 Scly Scmh1 Scml2 Scml4 Scn1b Scn2a Scn3b Scn4b Scn5a Scn8a Scnm1 Scnn1a
Scnn1b Scnn1g Sco1 Scoc Scp2 Scpep1 Scrib Scrn2 Scrn3 Scrt1 Scube1 Scx Scyl1 Scyl2 Scyl3 Sdad1 Sdc1 Sdc3 Sdc4 Sdcbp Sdccag8 Sde2 Sdf2 Sdf2l1 Sdf4
Sdha Sdhaf2 Sdhaf3 Sdhaf4 Sdhb Sdhc Sdhd Sdk1 Sdk2 Sdr39u1 Sec11a Sec11c Sec13 Sec14l1 Sec14l2 Sec14l5 Sec16a Sec16b Sec22a Sec22b Sec22c Sec23a Sec23b Sec23ip Sec24a
Sec24b Sec24c Sec24d Sec31a Sec61a1 Sec61a2 Sec61b Sec61g Sec62 Sec63 Secisbp2 Secisbp2l Seh1l Selenof Selenoh Selenoi Selenok Selenom Selenon Selenoo Selenos Selenot Selenov Selenow Selplg
Sem1 Sema3a Sema3b Sema3c Sema3f Sema4b Sema4f Sema6a Sema6b Sema6c Senp1 Senp2 Senp3 Senp5 Senp7 Senp8 Sephs1 Sephs2 Sepsecs Septin1 Septin10 Septin11 Septin2 Septin3 Septin4
Septin7 Septin8 Septin9 Serac1 Serbp1 Serf1 Serf2 Sergef Serhl Serinc1 Serinc3 Serinc4 Serinc5 Serp1 Serp2 Serpinb5 Serpinb6a Serpinb9 Serping1 Serpini1 Sertad1 Sertad2 Sertad4 Sertm1 Sesn1
Sesn2 Set Setbp1 Setd1a Setd1b Setd2 Setd3 Setd5 Setd6 Setd7 Setx Sez6 Sf1 Sf3a2 Sf3a3 Sf3b1 Sf3b2 Sf3b3 Sf3b4 Sfi1 Sfmbt1 Sfmbt2 Sfpq Sfr1 Sfrp1
Sfrp2 Sfswap Sft2d1 Sft2d2 Sfxn1 Sfxn2 Sfxn3 Sfxn4 Sfxn5 Sgcb Sgcd Sgf29 Sgip1 Sgk1 Sgk3 Sgms1 Sgms2 Sgo1 Sgo2 Sgpl1 Sgpp1 Sgpp2 Sgsh Sgsm1 Sgsm2
Sgsm3 Sgta Sh2b1 Sh2b3 Sh2d5 Sh3bgrl2 Sh3bgrl3 Sh3bp1 Sh3bp2 Sh3bp4 Sh3bp5 Sh3bp5l Sh3gl1 Sh3gl2 Sh3gl3 Sh3glb1 Sh3glb2 Sh3pxd2b Sh3rf3 Sh3tc1 Sh3yl1 Shank1 Shank2 Shank3 Sharpin
Shb Shc1 Shc2 Shcbp1 Shcbp1l Shd Shf Shfl Shisa2 Shisa4 Shisa5 Shisa6 Shisa7 Shisa8 Shisa9 Shisal1 Shisal2a Shld1 Shld2 Shmt1 Shmt2 Shoc2 Shox2 Shprh Shq1
Shroom1 Shroom2 Shroom3 Siae Siah1a Siah1b Siah2 Sidt2 Sigirr Siglecl2 Sigmar1 Sik1 Sik2 Sike1 Sil1 Sin3a Sin3b Sinhcaf Sipa1l1 Sipa1l3 Sir2l1 Siral2 Sirpa Sirt1 Sirt2
Sirt3 Sirt4 Sirt6 Sirt7 Siva1 Six1 Six2 Six3 Six4 Six5 Six6 Ska1 Ska2 Ska3 Skap1 Skap2 Ski Skic2 Skic3 Skic8 Skil Skor1 Skp1 Skp2 Sla2
Slain1 Slain2 Slamf6 Slbp Slc10a7 Slc11a1 Slc11a2 Slc12a2 Slc12a5 Slc12a6 Slc12a7 Slc13a5 Slc15a4 Slc16a1 Slc16a10 Slc16a11 Slc16a13 Slc16a3 Slc16a4 Slc16a5 Slc16a6 Slc16a8 Slc16a9 Slc17a5 Slc17a6
Slc18a1 Slc18a2 Slc19a1 Slc19a2 Slc1a1 Slc1a2 Slc1a3 Slc1a4 Slc1a5 Slc20a1 Slc20a2 Slc22a14 Slc22a15 Slc22a17 Slc22a21 Slc22a23 Slc22a3 Slc22a5 Slc23a2 Slc23a4 Slc24a2 Slc25a1 Slc25a10 Slc25a11 Slc25a12
Slc25a13 Slc25a16 Slc25a17 Slc25a19 Slc25a20 Slc25a22 Slc25a23 Slc25a24 Slc25a25 Slc25a26 Slc25a27 Slc25a3 Slc25a30 Slc25a31 Slc25a32 Slc25a33 Slc25a36 Slc25a39 Slc25a4 Slc25a40 Slc25a42 Slc25a43 Slc25a44 Slc25a46 Slc25a5
Slc25a51 Slc25a53 Slc26a11 Slc26a2 Slc26a6 Slc27a1 Slc27a2 Slc27a3 Slc27a4 Slc28a1 Slc29a1 Slc29a2 Slc2a1 Slc2a13 Slc2a3 Slc2a4 Slc2a5 Slc2a6 Slc30a1 Slc30a10 Slc30a2 Slc30a3 Slc30a4 Slc30a5 Slc30a6
Slc30a7 Slc30a9 Slc31a1 Slc31a2 Slc32a1 Slc33a1 Slc33a2 Slc34a2 Slc35a1 Slc35a2 Slc35a3 Slc35a4 Slc35a5 Slc35b1 Slc35b3 Slc35b4 Slc35c1 Slc35d1 Slc35d3 Slc35e1 Slc35e2 Slc35e3 Slc35e4 Slc35f3 Slc35f5
Slc35g1 Slc35g2 Slc35h1 Slc36a1 Slc36a4 Slc37a1 Slc37a2 Slc37a3 Slc37a4 Slc38a10 Slc38a11 Slc38a12 Slc38a2 Slc38a4 Slc38a6 Slc38a7 Slc38a8 Slc38a9 Slc39a1 Slc39a10 Slc39a13 Slc39a14 Slc39a3 Slc39a6 Slc39a7
Slc39a9 Slc3a2 Slc41a1 Slc41a2 Slc41a3 Slc43a1 Slc43a2 Slc44a1 Slc44a3 Slc45a3 Slc45a4 Slc46a1 Slc46a3 Slc47a1 Slc47a2 Slc49a3 Slc49a4 Slc4a11 Slc4a1ap Slc4a2 Slc4a3 Slc4a5 Slc4a7 Slc50a1 Slc52a2
Slc52a3 Slc5a2 Slc5a3 Slc5a4a Slc5a6 Slc5a8 Slc60a2a Slc60a2b Slc61a1 Slc66a1 Slc66a2 Slc66a3 Slc67a2 Slc68a1 Slc68a2 Slc6a1 Slc6a12 Slc6a13 Slc6a16 Slc6a17 Slc6a21 Slc6a6 Slc6a8 Slc6a9 Slc71a2
Slc72a1 Slc7a1 Slc7a10 Slc7a14 Slc7a2 Slc7a3 Slc7a4 Slc7a5 Slc7a6 Slc7a6os Slc7a8 Slc8a2 Slc8b1 Slc9a1 Slc9a2 Slc9a5 Slc9a7 Slc9b2 Slc9d1 Slco4a1 Slco5a1 Slf2 Slirp Slit1 Slit3
Slitrk4 Slitrk5 Slk Slmap Slpi Sltm Slu7 Slx1b Slx4 Slx4ip Slx9 Smad2 Smad3 Smad4 Smad5 Smad6 Smad7 Smad9 Smap1 Smap2 Smarca4 Smarca5 Smarcad1 Smarcal1 Smarcb1
Smarcc1 Smarcc2 Smarcd1 Smarcd2 Smarcd3 Smarce1 Smc1a Smc1b Smc2 Smc3 Smc4 Smc5 Smc6 Smchd1 Smcr8 Smdt1 Smg1 Smg5 Smg6 Smg7 Smg8 Smg9 Smim1 Smim10l1 Smim10l2a
Smim11 Smim12 Smim13 Smim14 Smim17 Smim19 Smim24 Smim29 Smim3 Smim30 Smim33 Smim5 Smim7 Smim8 Smn1 Smndc1 Smo Smoc2 Smox Smpd2 Smpd3 Smpd4 Smpd5 Smpdl3b Sms
Smtn Smu1 Smurf1 Smurf2 Smyd2 Smyd3 Smyd4 Smyd5 Snai1 Snai3 Snap23 Snap29 Snap47 Snap91 Snapc1 Snapc2 Snapc3 Snapc4 Snapin Snca Sncaip Sncb Snd1 Snf8 Snhg11
Snhg16 Snip1 Snn Snorc Snph Snrk Snrnp200 Snrnp25 Snrnp35 Snrnp48 Snrnp70 Snrpa Snrpa1 Snrpb Snrpb2 Snrpc Snrpd1 Snrpd2 Snrpd3 Snrpe Snrpf Snrpg Snrpn Snta1 Sntb2
Sntg1 Sntg2 Snu13 Snupn Snurf Snw1 Snx1 Snx10 Snx11 Snx12 Snx13 Snx14 Snx15 Snx17 Snx18 Snx24 Snx25 Snx27 Snx29 Snx3 Snx30 Snx31 Snx32 Snx4 Snx5
Snx6 Snx7 Snx8 Snx9 Soat1 Sobp Socs1 Socs2 Socs3 Socs4 Socs5 Socs6 Socs7 Sod1 Sod2 Sohlh2 Son Sorbs2 Sorbs3 Sorcs1 Sorcs2 Sorcs3 Sord Sorl1 Sort1
Sos1 Sos2 Sowaha Sowahb Sowahc Sowahd Sox12 Sox13 Sox14 Sox17 Sox18 Sox21 Sox4 Sox5 Sox6 Sp1 Sp2 Sp4 Sp6 Sp7 Sp8 Spa17 Spag17 Spag4 Spag5
Spag7 Spag8 Spag9 Spart Spast Spata1 Spata17 Spata2 Spata20 Spata22 Spata24 Spata3 Spata33 Spata6l Spata7 Spats1 Spats2 Spats2l Spc24 Spc25 Spcs1 Spcs2 Spcs3 Spdl1 Spdya
Spdye4b Specc1 Specc1l Spef1 Spef1l Speg Spesp1 Spg11 Spg7 Sphk1 Sphk2 Sphkap Spib Spice1 Spin1 Spin2c Spin4 Spindoc Spink10 Spint1 Spint2 Spire2 Spmip8 Spns1 Spns2
Spo11 Spock1 Spock2 Spon1 Spon2 Spop Spopl Spout1 Spp1 Sppl2b Sppl3 Spr Spred1 Sprtn Spry1 Spry4 Spryd3 Spryd4 Spryd7 Spsb1 Spsb2 Spsb3 Spsb4 Sptan1 Sptb
Sptbn1 Sptbn4 Sptlc1 Sptlc2 Sptssa Spty2d1 Sqle Sqor Sqstm1 Sra1 Srcap Srcin1 Srd5a1 Srd5a3 Srebf1 Srebf2 Srek1ip1 Srf Srfbp1 Srgap2 Srgap3 Srgn Srl Srm Srp14
Srp19 Srp68 Srp72 Srp9 Srpk1 Srpk2 Srpra Srprb Srr Srrd Srrm1 Srrm2 Srrm3 Srrm4 Srrt Srsf1 Srsf10 Srsf11 Srsf12 Srsf2 Srsf3 Srsf4 Srsf5 Srsf6 Srsf7
Srsf9 Ss18 Ss18l1 Ss18l2 Ssb Ssbp1 Ssbp2 Ssbp3 Ssbp4 Ssc4d Ssh1 Ssh2 Ssmem1 Ssna1 Sspn Ssr1 Ssr2 Ssr3 Ssr4 Ssrp1 Sstr2 Sstr4 Ssu72 Ssx2ip St13
St3gal2 St3gal3 St3gal4 St3gal5 St6gal1 St6gal2 St6galnac2 St6galnac4 St6galnac5 St6galnac6 St7 St7l St8sia1 St8sia3 St8sia4 St8sia5 St8sia6 Stab2 Stac2 Stag1 Stag2 Stag3 Stam Stambpl1 Stard13
Stard3nl Stard4 Stard5 Stard6 Stard7 Stard8 Stard9 Stat3 Stat5a Stat5b Stat6 Stau1 Stau2 Stbd1 Stc2 Steap1 Steap2 Stil Stim1 Stim2 Stimate Stip1 Stk10 Stk11 Stk16
Stk17b Stk24 Stk25 Stk3 Stk31 Stk32a Stk32c Stk35 Stk36 Stk38 Stk38l Stk4 Stk40 Stkld1 Stmn1 Stmn2 Stn1 Stoml1 Ston1 Ston2 Stox1 Stpg1 Stpg2 Stpg4 Stra6l
Strada Stradb Strap Strbp Strip1 Strn3 Strn4 Stt3a Stt3b Stub1 Stum Stx11 Stx12 Stx16 Stx17 Stx1a Stx1b Stx2 Stx3 Stx4a Stx5a Stx6 Stx7 Stx8 Stxbp1
Stxbp2 Stxbp3 Stxbp5 Stxbp6 Styk1 Styx Styxl1 Sub1 Sucla2 Suclg1 Suclg2 Suco Suds3 Sufu Sugct Sugp1 Sugp2 Sugt1 Sulf1 Sult4a1 Sult5a1 Sumf1 Sumf2 Sumo1 Sumo2
Sumo3 Sun1 Sun2 Sun3 Supt20 Supt3 Supt4a Supt5 Supt6 Supt7l Supv3l1 Surf1 Surf2 Surf4 Surf6 Susd1 Susd3 Susd4 Susd6 Suv39h1 Suv39h2 Suz12 Sv2b Sv2c Svbp
Svil Svip Swi5 Swsap1 Swt1 Syap1 Syce1 Syce1l Syce2 Sycp2 Sycp2l Syde2 Syf2 Syk Sympk Syn1 Syn2 Syn3 Syncrip Syndig1l Syne1 Syne2 Syne3 Syne4 Syngap1
Syngr1 Syngr3 Syngr4 Synj1 Synj2bp Synm Synpo2 Synpr Synrg Syp Sypl1 Sys1 Syt1 Syt11 Syt12 Syt14 Syt15 Syt2 Syt3 Syt5 Syt7 Syt9 Syvn1 Szrd1 Szt2
T Tab1 Tab2 Tab3 Tacc1 Tacc2 Tacc3 Taco1 Tacr1 Tacr3 Tada1 Tada2a Tada2b Tada3 Taf1 Taf10 Taf11 Taf12 Taf13 Taf1a Taf1c Taf1d Taf3 Taf4 Taf4b
Taf5 Taf5l Taf6 Taf6l Taf7 Taf7l Taf8 Taf9 Taf9b Tafa3 Tafa4 Tafa5 Tagln2 Tal1 Tal2 Taldo1 Tamalin Tamm41 Tanc1 Tanc2 Tango2 Tango6 Tank Taok1 Taok2
Taok3 Tap1 Tap2 Tapbp Tapt1 Tarbp1 Tarbp2 Tardbp Tars1 Tars2 Tars3 Tas1r1 Tasor Tasor2 Tasp1 Tatdn1 Tatdn2 Tatdn3 Tax1bp1 Tax1bp3 Taz Tbata Tbc1d1 Tbc1d10a Tbc1d10b
Tbc1d10c Tbc1d12 Tbc1d13 Tbc1d14 Tbc1d15 Tbc1d16 Tbc1d17 Tbc1d19 Tbc1d2 Tbc1d20 Tbc1d22a Tbc1d22b Tbc1d23 Tbc1d24 Tbc1d25 Tbc1d31 Tbc1d32 Tbc1d5 Tbc1d7 Tbc1d8 Tbc1d9 Tbc1d9b Tbca Tbcb Tbcc
Tbccd1 Tbcd Tbcel Tbck Tbk1 Tbkbp1 Tbl2 Tbl3 Tbp Tbpl1 Tbrg1 Tbrg4 Tbx15 Tbx18 Tbx20 Tbx21 Tbx3 Tbx4 Tbx6 Tbxa2r Tc2n Tcaf2 Tcaim Tcam1 Tcea1
Tcea2 Tceal3 Tceal7 Tceal9 Tceanc Tceanc2 Tcerg1 Tcerg1l Tcf12 Tcf19 Tcf25 Tcf3 Tcf4 Tcf7 Tcf7l2 Tcfl5 Tchp Tcn2 Tcof1 Tcp1 Tcp11l1 Tcta Tcte2 Tctn1 Tctn3
Tdg Tdp1 Tdp2 Tdrd1 Tdrd12 Tdrd3 Tdrd5 Tdrd6 Tdrd7 Tdrd9 Tdrkh Tdrp Tead2 Tead3 Tecpr1 Tecpr2 Tecr Tedc1 Tedc2 Teddm2 Tef Tek Tekt1 Tekt2 Telo2
Ten1 Tenm2 Tenm3 Tenm4 Tent2 Tent4a Tent4b Tent5a Tent5c Tent5d Tepsin Terb2 Terf1 Terf2 Terf2ip Tesk1 Tesk2 Tesmin Tet1 Tet2 Tet3 Tex10 Tex11 Tex12 Tex14
Tex15 Tex19.1 Tex2 Tex22 Tex26 Tex261 Tex264 Tex30 Tex9 Tfam Tfap2b Tfap2c Tfap2e Tfap4 Tfb1m Tfb2m Tfcp2 Tfdp1 Tfdp2 Tfe3 Tfeb Tfg Tfip11 Tfpt Tfr2
Tfrc Tgds Tgfa Tgfb2 Tgfb3 Tgfbr1 Tgfbr2 Tgfbr3 Tgfbrap1 Tgif1 Tgif2 Tgoln1 Tgs1 Tha1 Thap1 Thap11 Thap12 Thap2 Thap3 Thap4 Thap7 Thbd Thbs1 Thbs3 Them4
Them6 Thg1l Thnsl1 Thoc1 Thoc2 Thoc2l Thoc3 Thoc6 Thoc7 Thop1 Thpo Thra Thrap3 Thrb Thsd1 Thsd7a Thsd7b Thtpa Thumpd1 Thumpd3 Thyn1 Tia1 Tial1 Ticam2 Ticrr
Tigar Tigd2 Tigd3 Tigd5 Timcc Timeless Timm10 Timm10b Timm13 Timm17a Timm17b Timm21 Timm22 Timm23 Timm44 Timm50 Timm8a1 Timm8b Timm9 Timmdc1 Timp1 Timp2 Tinagl1 Tinf2 Tiparp
Tiprl Tjap1 Tjp1 Tjp2 Tjp3 Tk1 Tk2 Tkt Tktl1 Tktl2 Tlcd1 Tlcd2 Tlcd3a Tle1 Tle3 Tle5 Tle6 Tlk1 Tlk2 Tll1 Tln1 Tlnrd1 Tlx2 Tlx3 Tm2d2
Tm2d3 Tm4sf5 Tm6sf1 Tm6sf2 Tm7sf3 Tm9sf2 Tm9sf3 Tm9sf4 Tm9sf5 Tma16 Tma7 Tmbim4 Tmbim6 Tmc6 Tmc8 Tmcc1 Tmcc2 Tmcc3 Tmco1 Tmco4 Tmco6 Tmed10 Tmed2 Tmed3 Tmed4
Tmed5 Tmed6 Tmed7 Tmed9 Tmeff1 Tmeff2 Tmem101 Tmem102 Tmem106a Tmem106b Tmem106c Tmem107 Tmem108 Tmem109 Tmem11 Tmem115 Tmem116 Tmem117 Tmem120a Tmem120b Tmem123 Tmem125 Tmem126a Tmem126b Tmem127
Tmem128 Tmem129 Tmem130 Tmem131 Tmem131l Tmem132b Tmem132c Tmem132e Tmem135 Tmem141 Tmem143 Tmem144 Tmem147 Tmem150a Tmem151a Tmem156 Tmem158 Tmem160 Tmem161a Tmem161b Tmem163 Tmem164 Tmem165 Tmem167b Tmem168
Tmem170 Tmem170b Tmem171 Tmem175 Tmem177 Tmem178b Tmem179 Tmem179b Tmem18 Tmem184a Tmem184b Tmem184c Tmem185a Tmem186 Tmem19 Tmem191 Tmem192 Tmem198 Tmem201 Tmem203 Tmem205 Tmem208 Tmem209 Tmem214 Tmem215
Tmem216 Tmem217 Tmem218 Tmem219 Tmem220 Tmem222 Tmem223 Tmem229b Tmem230 Tmem231 Tmem233 Tmem234 Tmem235 Tmem237 Tmem242 Tmem243 Tmem245 Tmem248 Tmem25 Tmem255a Tmem256 Tmem258 Tmem259 Tmem26 Tmem260
Tmem263 Tmem266 Tmem267 Tmem268 Tmem269 Tmem270 Tmem271rt Tmem275 Tmem33 Tmem35b Tmem38a Tmem38b Tmem39a Tmem39b Tmem41a Tmem41b Tmem43 Tmem44 Tmem45a Tmem47 Tmem50a Tmem50b Tmem51 Tmem52 Tmem54
Tmem59 Tmem60 Tmem62 Tmem63a Tmem63b Tmem64 Tmem65 Tmem67 Tmem68 Tmem69 Tmem70 Tmem74b Tmem79 Tmem80 Tmem82 Tmem86a Tmem87a Tmem87b Tmem8b Tmem9 Tmem91 Tmem94 Tmem97 Tmem9b Tmf1
Tmie Tmod2 Tmod3 Tmpo Tmprss13 Tmsb15b1 Tmsb15l Tmsb4x Tmt1a Tmtc1 Tmtc2 Tmtc3 Tmtc4 Tmub2 Tmx1 Tmx2 Tmx3 Tmx4 Tnc Tnfaip2 Tnfaip8 Tnfaip8l1 Tnfrsf10b Tnfrsf11a Tnfrsf12a
Tnfrsf13b Tnfrsf13c Tnfrsf1a Tnfrsf21 Tnfrsf23 Tnfrsf8 Tnfrsf9 Tnfsf12 Tnfsf13 Tnfsfm13 Tnik Tnip1 Tnip2 Tnk2 Tnks Tnks2 Tnni1 Tnni3 Tnnt1 Tnpo1 Tnpo2 Tnpo3 Tnrc18 Tnrc6b Tnrc6c
Tns3 Tns4 Tob1 Tob2 Toe1 Tollip Tom1 Tom1l2 Tomm20 Tomm22 Tomm34 Tomm40 Tomm40l Tomm5 Tomm6 Tomm7 Tomm70a Tomt Top1 Top1mt Top2a Top2b Top3a Top3b Top6bl
Topbp1 Topors Tor1a Tor1aip1 Tor1aip2 Tor1b Tor2a Tor3a Tox Tox4 Tpbg Tpbgl Tpcn1 Tpd52 Tpd52l1 Tpd52l2 Tpgs1 Tpgs2 Tph1 Tph2 Tpi1 Tpk1 Tpm1 Tpm2 Tpm3
Tpm3-rs7 Tpm4 Tpmt Tpp1 Tpp2 Tppp Tppp3 Tpr Tpra1 Tprg1l Tprkb Tprn Tpst1 Tpst2 Tpt1 Tpx2 Tra2a Tra2b Trabd Trabd2b Tradd Traf2 Traf3 Traf3ip2 Traf3ip3
Traf5 Trafd1 Traj16 Traj53 Trak2 Tram1 Tram2 Trank1 Trap1 Trap1a Trappc1 Trappc10 Trappc11 Trappc12 Trappc13 Trappc14 Trappc2 Trappc2b Trappc2l Trappc3 Trappc4 Trappc6b Trappc8 Trbv31 Trdmt1
Treml6 Trex1 Trh Trhde Triap1 Trib1 Trib2 Trib3 Trim13 Trim17 Trim2 Trim23 Trim24 Trim25 Trim27 Trim28 Trim3 Trim32 Trim35 Trim36 Trim37 Trim39 Trim41 Trim44 Trim45
Trim46 Trim47 Trim50 Trim56 Trim59 Trim6 Trim60 Trim62 Trim63 Trim65 Trim67 Trim68 Trim7 Trim71 Trim8 Trim9 Trio Triobp Trip10 Trip11 Trip12 Trip13 Trip4 Trir Trit1
Trmo Trmt1 Trmt10a Trmt10c Trmt11 Trmt112 Trmt13 Trmt1l Trmt2a Trmt2b Trmt44 Trmt5 Trmt6 Trmt61a Trmt9b Trmu Trnau1ap Trnp1 Trnt1 Tro Trp53 Trp53bp1 Trp53bp2 Trp53i11 Trp53i13
Trp53inp1 Trp53inp2 Trp53rka Trp53rkb Trp73 Trpa1 Trpc1 Trpc3 Trpc4 Trpc4ap Trpc6 Trpc7 Trpm2 Trpm3 Trpm6 Trpm7 Trpm8 Trps1 Trpt1 Trpv2 Trpv4 Trrap Trub1 Trub2 Tsacc
Tsc1 Tsc2 Tsc22d1 Tsc22d2 Tsc22d4 Tsen15 Tsen2 Tsen34 Tsen54 Tsfm Tsg101 Tsga10 Tshr Tsku Tsn Tsnax Tsnaxip1 Tspan12 Tspan13 Tspan14 Tspan15 Tspan17 Tspan3 Tspan31 Tspan33
Tspan4 Tspan5 Tspan6 Tspan9 Tspear Tspo Tspoap1 Tspyl1 Tspyl2 Tspyl3 Tspyl4 Tspyl5 Tsr1 Tsr2 Tsr3 Tssc4 Tssk3 Tssk6 Tstd2 Tstd3 Ttbk2 Ttc1 Ttc13 Ttc14 Ttc16
Ttc17 Ttc19 Ttc21a Ttc21b Ttc22 Ttc27 Ttc28 Ttc3 Ttc32 Ttc34 Ttc38 Ttc39a Ttc39b Ttc39c Ttc39d Ttc4 Ttc41 Ttc7 Ttc7b Ttc8 Ttc9 Ttc9b Ttc9c Ttf1 Ttf2
Tti1 Tti2 Ttk Ttll1 Ttll11 Ttll12 Ttll13 Ttll3 Ttll4 Ttll5 Ttll6 Ttll7 Ttll9 Ttpal Ttyh1 Tuba1a Tuba1b Tuba3a Tuba4a Tubb2a Tubb2b Tubb3 Tubb4b Tubb5 Tubb6
Tubd1 Tube1 Tubg1 Tubg2 Tubgcp2 Tubgcp3 Tubgcp4 Tubgcp6 Tufm Tuft1 Tulp2 Tulp3 Tulp4 Tunar Tusc1 Tusc2 Tusc3 Tut1 Tut4 Tut7 Tvp23a Tvp23b Twf1 Twf2 Twnk
Twsg1 Txlna Txlng Txn1 Txn2 Txndc11 Txndc12 Txndc15 Txndc16 Txndc5 Txndc9 Txnip Txnl1 Txnl4a Txnl4b Txnrd1 Txnrd2 Tymp Tyro3 Tysnd1 Tyw1 Tyw2 Tyw3 Tyw5 Tzmp1
U2af1 U2af1l4 U2af2 U2surp Uaca Uap1 Uba1 Uba2 Uba3 Uba5 Uba52 Uba6 Uba7 Ubac1 Ubac2 Ubald1 Ubald2 Ubap1 Ubap2 Ubap2l Ubash3a Ubash3b Ubb Ubc Ube2a
Ube2b Ube2c Ube2d1 Ube2d2a Ube2d2b Ube2d3 Ube2e1 Ube2e2 Ube2e3 Ube2f Ube2g1 Ube2g2 Ube2h Ube2i Ube2j1 Ube2j2 Ube2k Ube2l3 Ube2l6 Ube2m Ube2n Ube2o Ube2q1 Ube2ql1 Ube2r2
Ube2s Ube2t Ube2v1 Ube2v2 Ube2w Ube2z Ube3a Ube3b Ube3c Ube4a Ube4b Ubfd1 Ubiad1 Ubl3 Ubl4a Ubl5 Ubl7 Ublcp1 Ubn2 Ubox5 Ubp1 Ubqln1 Ubqln4 Ubr1 Ubr2
Ubr3 Ubr4 Ubr5 Ubr7 Ubtd1 Ubtd2 Ubxn1 Ubxn11 Ubxn2a Ubxn2b Ubxn4 Ubxn6 Ubxn7 Ubxn8 Uchl1 Uchl3 Uchl5 Uck1 Uck2 Uckl1 Ucp1 Ucp2 Uevld Ufc1 Ufd1
Ufl1 Ufsp1 Ufsp2 Ugcg Ugdh Uggt1 Uggt2 Ugp2 Ugt1a5 Ugt8a Uhmk1 Uhrf1 Uimc1 Ulbp1 Ulk1 Ulk2 Ulk4 Umad1 Unc119 Unc119b Unc13a Unc13b Unc13d Unc45a Unc50
Unc5c Unc5cl Unc5d Unc79 Unc93b1 Ung Unk Unkl Upb1 Upf1 Upf2 Upf3a Upf3b Upk1b Upk3a Upk3bl Upp1 Upp2 Uprt Uqcc1 Uqcc2 Uqcc3 Uqcc4 Uqcc5 Uqcc6
Uqcr10 Uqcr11 Uqcrb Uqcrc1 Uqcrc2 Uqcrfs1 Uqcrh Uqcrq Urah Urb1 Urb2 Urgcp Uri1 Urm1 Urod Uros Usb1 Use1 Usf1 Usf2 Usf3 Ush1c Uso1 Usp1 Usp10
Usp12 Usp13 Usp15 Usp16 Usp18 Usp19 Usp2 Usp20 Usp21 Usp22 Usp24 Usp27x Usp28 Usp30 Usp31 Usp32 Usp33 Usp34 Usp35 Usp36 Usp37 Usp38 Usp39 Usp4 Usp42
Usp43 Usp45 Usp46 Usp47 Usp48 Usp49 Usp5 Usp53 Usp6nl Usp8 Usp9x Uspl1 Utf1 Utp11 Utp14a Utp14b Utp15 Utp18 Utp20 Utp23 Utp25 Utp3 Utp4 Utp6 Uvrag
Uvssa Uxs1 Uxt Vac14 Vamp1 Vamp2 Vamp3 Vamp4 Vangl1 Vangl2 Vapa Vapb Vars1 Vars2 Vash1 Vash2 Vav2 Vav3 Vax1 Vax2 Vcan Vcf1 Vcf2 Vcl Vcp
Vcpip1 Vcpkmt Vdac1 Vdac2 Vdac3 Vegfa Vegfb Vegfc Vezf1 Vezt Vgf Vgll4 Vhl Vil1 Vill Vim Vipas39 Vipr1 Virma Vkorc1 Vkorc1l1 Vldlr Vma12 Vma21 Vma22
Vmac Vmn1r4 Vopp1 Vpreb1a Vps11 Vps13a Vps13b Vps13c Vps13d Vps16 Vps18 Vps25 Vps26a Vps26b Vps26c Vps28 Vps29 Vps33a Vps33b Vps35 Vps35l Vps36 Vps37a Vps37b Vps37c
Vps39 Vps41 Vps45 Vps4a Vps4b Vps50 Vps51 Vps53 Vps54 Vps72 Vps8 Vps9d1 Vrk1 Vrk2 Vrk3 Vsig10 Vsnl1 Vstm2a Vstm5 Vta1 Vti1a Vti1b Vwa1 Vwa3b Vwa5b2
Vwa8 Vwc2 Vwc2l Vwf Wac Wapl Wars1 Wars2 Wasf2 Washc1 Washc2 Washc3 Washc4 Washc5 Wasl Wbp1 Wbp11 Wbp1l Wbp2 Wbp2nl Wbp4 Wdcp Wdfy1 Wdfy2 Wdfy3
Wdhd1 Wdpcp Wdr1 Wdr11 Wdr12 Wdr13 Wdr17 Wdr18 Wdr19 Wdr24 Wdr25 Wdr26 Wdr3 Wdr33 Wdr35 Wdr36 Wdr38 Wdr4 Wdr41 Wdr43 Wdr44 Wdr45 Wdr45b Wdr46 Wdr47
Wdr48 Wdr5 Wdr53 Wdr54 Wdr55 Wdr59 Wdr5b Wdr6 Wdr62 Wdr7 Wdr70 Wdr73 Wdr74 Wdr75 Wdr76 Wdr77 Wdr81 Wdr82 Wdr83 Wdr83os Wdr86 Wdr89 Wdr90 Wdr91 Wdsub1
Wdtc1 Wee1 Wfdc2 Wfdc3 Wfdc9 Wfs1 Whamm Whr1 Whrn Wif1 Wipf2 Wipf3 Wipi1 Wipi2 Wiz Wls Wnk1 Wnk4 Wnt10b Wnt11 Wnt2 Wnt3a Wnt5a Wnt5b Wnt7a
Wnt7b Wnt9a Wrap53 Wrap73 Wrn Wrnip1 Wsb1 Wsb2 Wscd1 Wscd2 Wtap Wtip Wwc1 Wwc2 Wwox Wwp1 Wwp2 Wwtr1 Xaf1 Xbp1 Xiap Xk Xkr4 Xkr6 Xkr8
Xlr Xlr3a Xlr3b Xlr3c Xlr4a Xlr4b Xlr4c Xndc1 Xntrpc Xpa Xpc Xpnpep1 Xpnpep3 Xpo1 Xpo4 Xpo5 Xpo6 Xpo7 Xpot Xpr1 Xrcc1 Xrcc2 Xrcc3 Xrcc5 Xrcc6
Xrn1 Xrn2 Xrra1 Xtbd1 Xxylt1 Xylb Xylt1 Xylt2 Yae1d1 Yaf2 Yap1 Yars1 Yars2 Ybx1 Ybx2 Ybx3 Ydjc Yeats2 Yeats4 Yes1 Yif1a Yif1b Yipf2 Yipf3 Yipf4
Yipf5 Yipf6 Yjefn3 Yju2 Yju2b Ykt6 Ylpm1 Yme1l1 Ypel2 Ypel3 Ypel5 Ythdc1 Ythdf1 Ythdf2 Ythdf3 Ywhab Ywhae Ywhag Ywhah Ywhaz Yy1 Yy2 Zap70 Zbbx Zbed4
Zbed6 Zbp1 Zbtb1 Zbtb11 Zbtb12 Zbtb14 Zbtb17 Zbtb18 Zbtb2 Zbtb20 Zbtb21 Zbtb24 Zbtb25 Zbtb26 Zbtb3 Zbtb32 Zbtb35 Zbtb37 Zbtb38 Zbtb39 Zbtb4 Zbtb40 Zbtb41 Zbtb43 Zbtb44
Zbtb45 Zbtb46 Zbtb48 Zbtb49 Zbtb5 Zbtb6 Zbtb7a Zbtb7b Zbtb7c Zbtb8b Zbtb8os Zbtb9 Zc2hc1a Zc2hc1c Zc3h10 Zc3h11a Zc3h12a Zc3h12b Zc3h12d Zc3h13 Zc3h14 Zc3h15 Zc3h18 Zc3h3 Zc3h4
Zc3h6 Zc3h7a Zc3h8 Zc3hav1 Zc3hav1l Zc3hc1 Zcchc10 Zcchc14 Zcchc18 Zcchc2 Zcchc4 Zcchc7 Zcchc8 Zcchc9 Zcrb1 Zcwpw1 Zdhhc12 Zdhhc13 Zdhhc14 Zdhhc16 Zdhhc17 Zdhhc18 Zdhhc19 Zdhhc2 Zdhhc20
Zdhhc21 Zdhhc23 Zdhhc24 Zdhhc3 Zdhhc4 Zdhhc5 Zdhhc6 Zdhhc7 Zdhhc8 Zeb1 Zeb2 Zer1 Zfand1 Zfand2a Zfand3 Zfand5 Zfas1 Zfat Zfc3h1 Zfhx2 Zfhx4 Zfp1 Zfp1003 Zfp1004 Zfp1007
Zfp1008 Zfp101 Zfp105 Zfp106 Zfp109 Zfp110 Zfp113 Zfp114 Zfp119a Zfp119b Zfp12 Zfp120 Zfp128 Zfp141 Zfp143 Zfp146 Zfp148 Zfp157 Zfp160 Zfp169 Zfp174 Zfp180 Zfp182 Zfp184 Zfp185
Zfp189 Zfp2 Zfp207 Zfp213 Zfp217 Zfp219 Zfp229 Zfp235 Zfp236 Zfp239 Zfp24 Zfp248 Zfp251 Zfp260 Zfp263 Zfp267 Zfp27 Zfp276 Zfp277 Zfp28 Zfp280b Zfp280c Zfp280d Zfp281 Zfp282
Zfp286 Zfp287 Zfp292 Zfp3 Zfp30 Zfp300 Zfp316 Zfp318 Zfp322a Zfp324 Zfp329 Zfp334 Zfp335 Zfp341 Zfp345 Zfp346 Zfp35 Zfp354a Zfp354b Zfp354c Zfp36 Zfp362 Zfp365 Zfp367 Zfp369
Zfp36l1 Zfp36l2 Zfp37 Zfp382 Zfp383 Zfp384 Zfp386 Zfp395 Zfp397 Zfp398 Zfp40 Zfp408 Zfp41 Zfp410 Zfp414 Zfp418 Zfp420 Zfp422 Zfp423 Zfp426 Zfp428 Zfp438 Zfp444 Zfp446 Zfp449
Zfp451 Zfp454 Zfp456 Zfp457 Zfp458 Zfp459 Zfp46 Zfp462 Zfp467 Zfp472 Zfp473 Zfp488 Zfp493 Zfp503 Zfp507 Zfp512 Zfp512b Zfp513 Zfp516 Zfp518a Zfp518b Zfp521 Zfp523 Zfp524 Zfp526
Zfp532 Zfp536 Zfp553 Zfp560 Zfp563 Zfp566 Zfp568 Zfp57 Zfp574 Zfp575 Zfp58 Zfp580 Zfp583 Zfp593 Zfp593os Zfp597 Zfp598 Zfp599 Zfp60 Zfp605 Zfp606 Zfp607b Zfp609 Zfp612 Zfp617
Zfp62 Zfp622 Zfp623 Zfp628 Zfp637 Zfp638 Zfp639 Zfp64 Zfp644 Zfp646 Zfp652 Zfp653 Zfp655 Zfp658 Zfp661 Zfp663 Zfp664 Zfp667 Zfp668 Zfp672 Zfp68 Zfp687 Zfp688 Zfp689 Zfp69
Zfp691 Zfp692 Zfp696 Zfp7 Zfp703 Zfp704 Zfp706 Zfp707 Zfp708 Zfp709 Zfp711 Zfp712 Zfp715 Zfp719 Zfp729a Zfp738 Zfp740 Zfp746 Zfp747 Zfp747l1 Zfp748 Zfp750 Zfp758 Zfp759 Zfp760
Zfp763 Zfp764 Zfp764l1 Zfp768 Zfp770 Zfp771 Zfp777 Zfp784 Zfp786 Zfp787 Zfp788 Zfp790 Zfp791 Zfp799 Zfp800 Zfp804a Zfp808 Zfp809 Zfp81 Zfp810 Zfp819 Zfp82 Zfp820 Zfp821 Zfp825
Zfp827 Zfp830 Zfp839 Zfp84 Zfp846 Zfp853 Zfp865 Zfp866 Zfp868 Zfp871 Zfp874a Zfp879 Zfp882 Zfp9 Zfp90 Zfp91 Zfp92 Zfp93 Zfp932 Zfp935 Zfp94 Zfp940 Zfp942 Zfp943 Zfp944
Zfp946 Zfp947 Zfp948 Zfp949 Zfp950 Zfp952 Zfp954 Zfp956 Zfp958 Zfp959 Zfp960 Zfp961 Zfp963 Zfp970 Zfp971 Zfp974 Zfp975 Zfp994 Zfp995 Zfp998 Zfpl1 Zfpm1 Zfr Zfr2 Zfyve1
Zfyve16 Zfyve19 Zfyve21 Zfyve26 Zfyve27 Zfyve28 Zfyve9 Zglp1 Zgpat Zgrf1 Zhx1 Zhx2 Zhx3 Zic3 Zic4 Zic5 Zik1 Zim1 Zkscan14 Zkscan16 Zkscan17 Zkscan2 Zkscan3 Zkscan5 Zkscan6
Zkscan8 Zmat2 Zmat3 Zmat4 Zmat5 Zmiz1 Zmiz2 Zmym1 Zmym2 Zmym4 Zmym6 Zmynd10 Zmynd11 Zmynd12 Zmynd19 Zmynd8 Znfx1 Zng1 Znhit1 Znhit2 Znhit3 Znhit6 Znrd2 Znrf1 Znrf2
Znrf3 Zpbp Zpbp2 Zpr1 Zranb1 Zranb2 Zranb3 Zrsr2 Zrsr2-ps1 Zscan10 Zscan12 Zscan2 Zscan20 Zscan21 Zscan22 Zscan25 Zscan29 Zscan30 Zswim3 Zswim4 Zswim5 Zswim6 Zswim7 Zswim8 Zswim9
Zup1 Zw10 Zwilch Zwint Zxdc Zyg11b Zzef1 Zzz3
